Organism: Homo sapiens
Source: miEAA, miRPathDB GO Biological process mature

microRNAs (42):
- hsa-miR-101-3p
- hsa-miR-103a-3p
- hsa-miR-124-3p
- hsa-miR-125a-5p
- hsa-miR-128-3p
- hsa-miR-140-5p
- hsa-miR-141-3p
- hsa-miR-144-3p
- hsa-miR-15a-5p
- hsa-miR-15b-5p
- hsa-miR-16-5p
- hsa-miR-181a-5p
- hsa-miR-181b-5p
- hsa-miR-182-5p
- hsa-miR-195-5p
- hsa-miR-196b-5p
- hsa-miR-199a-3p
- hsa-miR-199a-5p
- hsa-miR-200a-3p
- hsa-miR-200b-3p
- hsa-miR-200c-3p
- hsa-miR-203a-3p
- hsa-miR-204-5p
- hsa-miR-205-5p
- hsa-miR-214-3p
- hsa-miR-27a-3p
- hsa-miR-296-5p
- hsa-miR-33b-5p
- hsa-miR-34a-3p
- hsa-miR-363-3p
- hsa-miR-424-5p
- hsa-miR-429
- hsa-miR-451a
- hsa-miR-497-5p
- hsa-miR-499a-3p
- hsa-miR-503-5p
- hsa-miR-574-3p
- hsa-miR-582-5p
- hsa-miR-607
- hsa-miR-6838-5p
- hsa-miR-744-5p
- hsa-miR-9-5p

microRNA set: positive regulation of striated muscle tissue development
